Organism: Mus musculus (genes given as human orthologs)
Source: Harmonizome dataset MPO Gene-Phenotype Associations
Set type: phenotype
Association: gene-phenotype associations from phenotyping studies of knockout mice
Measurement: association by various assays depending on phenotype

Genes (19):
TNFRSF10A CUL9 RAD51D PERP ATM BBC3 MDM4 CASP9 HELLS HINT1 CHEK2 MAP2K6 TP53 NDRG1 NIT1 GPX1 PTPN6 CYCS PER2

Gene set: decreased cellular sensitivity to gamma-irradiation
decreased incidence of cell death following exposure to gamma-irradiation (Mammalian Phenotype Ontology, MP_0003207)
Link: http://www.informatics.jax.org/searches/Phat.cgi?id=MP:0003207
